Organism: Mus musculus
Source: NetPath, Enrichment Map gene sets
Note: members projected from human orthologs

Genes (19):
Akt1, Eif4e, Map2k1, Mapk1, Mapk14, Mapk3, Mapk8, Mapk9, Nfkb1, Nfkb2, Nfkbia, Rela, Relb, Stat1, Stat3, Stat4, Stat5a, Stat5b, Stat6

Pathway: TSLP
